signaling receptor complex adaptor activity
Candida tropicalis MYA-3404, Gene Ontology annotations

The binding activity of a molecule that provides a physical support for the assembly of a multiprotein receptor signaling complex.

Identifier: GO:0030159
Synonyms: receptor signaling complex adaptor activity; receptor signaling complex scaffold activity; receptor signaling complex scaffold protein activity; receptor signalling complex adaptor activity; receptor signalling complex scaffold activity
Parent terms: is a signaling adaptor activity
Aspect: molecular function
Evidence codes: IEA electronic annotation

Genes annotated directly (2):
- KIS1 (Kis1p): enables, IEA
- KIS2 (Kis2p): enables, IEA
